# immune complex clearance

Organism: Mus musculus
Source: Gene Ontology annotations
Aspect: biological process
Evidence codes: IGI genetic interaction; IMP mutant phenotype; ISO sequence orthology

A process directed at removing immune complexes from the body. Immune complexes are clusters of antibodies bound to antigen, to which complement may also be fixed, and which may precipitate or remain in solution.

Genes annotated directly (3):
- Cfh (complement component factor h): acts upstream of or within, IGI with UniProtKB:P17927 (has input UniProtKB:P17927) PMID:20702729
- Clu (clusterin): involved in, IMP PMID:11865066
- Fcgr2b (Fc receptor, IgG, low affinity IIb): involved in, ISO

Identifier: GO:0002434
Parent terms: is a immune effector process
